# autophagosome assembly

Organism: Saccharomyces cerevisiae S288C
Source: Gene Ontology annotations
Aspect: biological process
Evidence codes: IBA biological aspect of ancestor; IDA direct assay; IEA electronic annotation; IGI genetic interaction; IMP mutant phenotype; NAS non-traceable author statement

The formation of a double membrane-bounded structure, the autophagosome, that occurs when a specialized membrane sac, called the isolation membrane, starts to enclose a portion of the cytoplasm.

Genes annotated directly (24):
- ATG1 (serine/threonine protein kinase ATG1): involved in, NAS PMID:18287526; IDA (part of cellular response to nitrogen starvation) PMID:18725539; IMP PMID:22778255; IMP PMID:9224897; 1 more
- ATG11 (autophagy protein ATG11): involved in, IDA (part of cellular response to nitrogen starvation) PMID:18725539; IEA; IBA
- ATG12 (Atg12p): involved in, NAS PMID:11897782; IMP PMID:16874032; IEA; IBA
- ATG13 (serine/threonine protein kinase regulatory subunit ATG13): involved in, NAS PMID:18287526; IDA (part of cellular response to nitrogen starvation) PMID:18725539; IEA
- ATG16 (Atg16p): involved in, NAS PMID:11897782
- ATG17 (protein kinase regulatory subunit ATG17): involved in, IMP PMID:15743910; NAS PMID:18287526; IDA (part of cellular response to nitrogen starvation) PMID:18725539; IBA
- ATG18 (phosphoinositide binding protein ATG18): acts upstream of or within, IMP (part of cellular response to nitrogen starvation) PMID:40956874 | involved in, NAS PMID:23230146
- ATG2 (Atg2p): involved in, IMP PMID:11382761; NAS PMID:23230146; IBA
- ATG27 (Atg27p): involved in, IMP PMID:17135291; IBA
- ATG29 (Atg29p): involved in, NAS PMID:18287526; IDA (part of cellular response to nitrogen starvation) PMID:18725539; IEA
- ATG3 (Atg3p): involved in, IMP PMID:11149920; IMP PMID:25680528; IBA
- ATG31 (Atg31p): involved in, NAS PMID:18287526
- ATG4 (cysteine protease ATG4): involved in, IMP PMID:11149920; IBA
- ATG41 (Atg41p): involved in, IMP PMID:26565778; IMP (part of autophagosome assembly) PMID:26565778
- ATG5 (Atg5p): involved in, NAS PMID:11897782; IBA
- ATG8 (ubiquitin-like protein ATG8): involved in, IMP PMID:11149920; IBA
- ATG9 (autophagy protein ATG9): involved in, IMP PMID:10662773; IMP PMID:23129774; IDA PMID:24440502; IMP PMID:24881874; 2 more
- SEC18 (AAA family ATPase SEC18): involved in, IMP PMID:11694599
- SEC7 (Arf family guanine nucleotide exchange factor SEC7): involved in, IMP PMID:20444982
- SHP1 (protein phosphatase regulator SHP1): involved in, IMP PMID:20855502
- TRS85 (Trs85p): involved in, IMP (part of cytoplasm to vacuole targeting by the Cvt pathway) PMID:16079147; IMP PMID:23129774
- VAC8 (protein anchor VAC8): involved in, IMP PMID:31649143; IBA
- VPS1 (dynamin-like GTPase VPS1): involved in, IMP (part of autophagy) PMID:37060997
- VPS30 (beclin 1): involved in, IGI with PEP4 (part of response to nutrient levels) PMID:23878393; IBA

Genes annotated directly: involved in, IBA (4):
EMC6, YPT1, VPS34, ATG7

Complexes and other annotated entities (4):
- ATG2-ATG18 complex: involved in, NAS PMID:23230146
- ATG12-ATG5-ATG16 complex: involved in, NAS PMID:11897782
- ATG1/ULK1 protein kinase complex: involved in, NAS PMID:18287526
- ATG12-ATG5 complex: involved in, NAS PMID:11897782

Further genes annotated to more specific terms (15):
- ATG45 (Atg45p)
- TRS33 (Trs33p)
- VTC3 (vacuolar transporter chaperone)
- VTC4 (Vtc4p)
- PHB1 (prohibitin subunit PHB1)
- ATG23 (Atg23p)
- ATG21 (Atg21p)
- YPT6 (Rab family GTPase YPT6)
- VTC2 (vacuolar transporter chaperone)
- VTC1 (Vtc1p)
- ATG32 (mitophagy protein ATG32)
- ATG36 (Atg36p)
- PHB2 (prohibitin subunit PHB2)
- HSV2 (phosphatidylinositol-3,5-bisphosphate binding protein HSV2)
- ARL1 (Arf family GTPase ARL1)

Identifier: GO:0000045
Synonyms: autophagic vacuole assembly; autophagosome biosynthesis; autophagosome formation
Parent terms: is a organelle assembly; is a autophagosome organization
Child terms with annotated genes: protein localization to phagophore assembly site (18); engulfment of target by autophagosome (4); protein lipidation involved in autophagosome assembly (1); substrate localization to autophagosome (6)
